# NCOA6 (nuclear receptor coactivator 6)

Organism: Homo sapiens
Source: TFLink, small-scale evidence

Targets (4):
- CYP3A4 (cytochrome P450 family 3 subfamily A member 4): inferred by curator [TRRUST]; PMID 21292004, 29087512
- CYP2C9 (cytochrome P450 family 2 subfamily C member 9): inferred by curator [TRRUST]; PMID 21292004, 29087512
- FOS (Fos proto-oncogene, AP-1 transcription factor subunit): inferred by curator [TRRUST]; PMID 19329434, 29087512
- HSF1 (heat shock transcription factor 1): inferred by curator [TRRUST]; PMID 29087512, 14960326
